GCSAM (Homo sapiens): relations recorded in curated interaction databases

GCSAM interacts with AP1M1 (IntAct/BioGRID) [PMID 32296183]; APPBP2 (IntAct/BioGRID) [PMID 25416956, 32296183]; BMI1 (IntAct) [PMID 34316702]; CNOT2 (IntAct/BioGRID) [PMID 32296183]; CYSRT1 (IntAct/BioGRID) [PMID 32296183]; PRKN (BioGRID) [PMID 35256949].